CPT1 (Saccharomyces cerevisiae): relations recorded in curated interaction databases

CPT1 interacts with ALG8 (BioGRID) [PMID 16093310]; ARF1 (IntAct) [PMID 28183979]; EPT1 (IntAct/BioGRID) [PMID 16093310, 18467557]; MID2 (IntAct) [PMID 28183979]; ORM1 (IntAct) [PMID 28183979]; SLF1 (BioGRID) [PMID 22271760]; SSH1 (IntAct) [PMID 28183979].